GO term: cell wall mannoprotein biosynthetic process
Species: Schizosaccharomyces pombe
Database: Gene Ontology annotations
Description: The chemical reactions and pathways resulting in the formation of cell wall mannoproteins, any cell wall protein that contains covalently bound mannose residues.
Identifier: GO:0000032
Synonyms: cell wall mannoprotein anabolism; cell wall mannoprotein biosynthesis; cell wall mannoprotein formation; cell wall mannoprotein synthesis
Parent terms: is a cell wall glycoprotein biosynthetic process
Aspect: biological process
Evidence codes: IBA biological aspect of ancestor; IMP mutant phenotype

Genes annotated directly (3):
- och1 (Golgi alpha-1,6-mannosyltransferase Och1): involved in, IMP PMID:19202278
- anp1 (mannan polymerase I complex subunit Anp1): involved in, IBA
- mnn9 (mannan polymerase complex subunit Mnn9): involved in, IBA
